Organism: Sus scrofa
Source: Gene Ontology annotations
Aspect: cellular component
Evidence codes: IBA biological aspect of ancestor; IDA direct assay; IEA electronic annotation; ISS sequence or structural similarity

Genes annotated directly (7):
- A0A5G2R996: is active in, IBA
- GPR3 (G protein-coupled receptor 3): located in, IDA (part of germinal vesicle) PMID:22685609
- KPNA2 (karyopherin subunit alpha 2): is active in, IEA
- MACO1 (macoilin 1): is active in, IBA | located in, ISS; IEA
- OSBPL7 (oxysterol binding protein like 7): is active in, IBA
- SYNE2: is active in, IBA
- TERB2 (telomere repeat binding bouquet formation protein 2): is active in, IEA

Genes annotated directly: located in, IEA (114):
ERBIN PLCB1 TRIM27 OSBPL8 RETSAT BROX RBMX2 ZC3HC1 MRTFA LTC4S CDK6 NUP93 TNRC18 SORT1 NUP107 PHF20 KPNB1 GTF3C3 TMEM53 LOC100737265 GLE1 SHISA5 BRIP1 RIF1 TMEM168
NRM TMEM38A KDSR TMEM147 CASC3 MCM3AP MAD2L1BP LYPLA1 PLPP6 PRICKLE1 FZR1 ZNF383 EGFR DNAJB12 MX1 NUP62CL LMNB1 NUP54 KLHDC2 NUP42 RANGAP1 TPR TMEM97 NUP210L PSEN1
A0A5G2QZ41 BCL2L1 NUP210 NUP153 CPNE1 NUP35 CEMIP NUP50 SUN1 TMEM18 MINDY3 RNF6 DHX37 GRK5 CUEDC2 NUP133 NUP85 TMC8 GCH1 HAX1 ZBED1 TBC1D20 DUSP2 CNEP1R1 TOR1B
LEMD2 NUP98 CTDNEP1 AHCTF1 MYOF SUN2 TAF3 ALOX5 BCL2L10 NUP155 NDC1 MAD1L1 RBM15 PAFAH1B1 SYNE3 ADRA1A CCND1 RGPD4 ANXA4 CEPT1 TMC6 ADRA1B NUP62 DNAJC1 KDR
EMD NLRP6 TET1 INPP4A IPO5 RTEL1 PHF11 ZNF354C DTL MYORG HABP4 NOC4L SETBP1 DISP3

Genes annotated directly: located in, IEA; ISS (7):
ALOX5AP, AMBP, AQP1, CLIC1, MYO6, PTGDS, SPAST

Genes annotated directly: is active in, IBA | located in, IEA (4):
TMEM201, OSBPL3, AKAP6, TOR1AIP1

Genes annotated directly: located in, ISS; IEA (4):
- SUMO1 (small ubiquitin like modifier 1)
- CDK4 (cyclin dependent kinase 4)
- GNAQ (G protein subunit alpha q)
- CCND2 (cyclin D2)

Further genes annotated to more specific terms (32):
- ARL6IP6 (ADP ribosylation factor like GTPase 6 interacting protein 6)
- ATP1B4 (ATPase Na+/K+ transporting family member beta 4)
- BOK (BCL2 family apoptosis regulator BOK)
- CLMN (calmin)
- DHCR7 (7-dehydrocholesterol reductase)
- DMPK (DM1 protein kinase)
- DPY19L2 (dpy-19 like 2)
- ERN1 (endoplasmic reticulum to nucleus signaling 1)
- FAM209B (family with sequence similarity 209 member B)
- GHRHR (growth hormone releasing hormone receptor)
- ITPR1 (inositol 1,4,5-trisphosphate receptor type 1)
- ITPRIP (inositol 1,4,5-trisphosphate receptor interacting protein)
- KASH5 (KASH domain containing 5)
- MAJIN
- NAV3 (neuron navigator 3)
- NEMP1
- NEMP2
- PSEN2 (presenilin 2)
- PTGS2 (prostaglandin-endoperoxide synthase 2)
- SIGMAR1 (sigma non-opioid intracellular receptor 1)
- SLC22A3 (solute carrier family 22 member 3)
- SLC75A1 (solute carrier family 75 member 1)
- SPAG4 (sperm associated antigen 4)
- SUN3 (Sad1 and UNC84 domain containing 3)
- SUN5 (Sad1 and UNC84 domain containing 5)
- SYNE4
- TERB1 (telomere repeat binding bouquet formation protein 1)
- TM7SF2 (transmembrane 7 superfamily member 2)
- TMEM120A (transmembrane protein 120A)
- TMEM120B (transmembrane protein 120B)
- TMEM43 (transmembrane protein 43)
- UNC50

GO term: nuclear membrane
Either of the lipid bilayers that surround the nucleus and form the nuclear envelope; excludes the intermembrane space.
Identifier: GO:0031965
Parent terms: is a organelle membrane; part of nuclear envelope
Child terms with annotated genes: nuclear inner membrane (33); nuclear outer membrane (21)
